microRNA set: GO0007179 transforming growth factor beta receptor signaling pathway
Species: Mus musculus
Database: miEAA, miRWalk GO mature

microRNAs (42):
mmu-miR-190a-5p, mmu-miR-541-5p, mmu-miR-29b-3p, mmu-miR-340-5p, mmu-miR-425-5p, mmu-miR-18a-5p, mmu-miR-223-3p, mmu-miR-24-3p, mmu-miR-324-3p, mmu-miR-103-3p, mmu-miR-27b-3p, mmu-miR-135a-5p, mmu-miR-134-5p, mmu-miR-136-5p, mmu-miR-17-5p, mmu-miR-9-5p, mmu-miR-155-5p, mmu-let-7b-5p, mmu-miR-301b-3p, mmu-miR-20a-5p, mmu-miR-23b-3p, mmu-miR-16-5p, mmu-miR-34c-5p, mmu-miR-19b-3p, mmu-miR-7b-5p,
mmu-miR-199a-3p, mmu-miR-297a-5p, mmu-miR-150-5p, mmu-miR-106b-5p, mmu-miR-149-5p, mmu-miR-29a-3p, mmu-miR-30e-5p, mmu-miR-122-5p, mmu-miR-31-5p, mmu-miR-455-3p, mmu-miR-34b-5p, mmu-miR-124-3p, mmu-miR-15a-5p, mmu-miR-140-5p, mmu-miR-93-5p, mmu-miR-181a-5p, mmu-miR-27a-3p
